Relations of Homo sapiens BCL6B in MSigDB transcription factor motif sets, through Pathway Commons

BCL6B has its expression controlled by EGR4; MEIS1; MYOD1; NHLH1; PAX4; REL; RELA; REPIN1; RREB1; SP1; SP3; SREBF1; STAT4; STAT5A; TAL1; TCF4.